E2F7 (E2F transcription factor 7)
Homo sapiens, TransmiR v3, literature

Repressed microRNAs (9):
- hsa-mir-15a: feedback loop; PMID 26397135
- hsa-mir-16: PMID 26397135
- hsa-mir-199b: ChIP-seq, GST pull-down; PMID 33489876
- hsa-mir-25: PMID 26961310
- hsa-mir-26a: PMID 26961310
- hsa-mir-27b: feedback loop; PMID 26961310
- hsa-mir-383: Hep3B, ChIP; PMID 35924788
- hsa-mir-7: PMID 26961310
- hsa-mir-92a: PMID 26961310
